Organism: Homo sapiens
Source: Harmonizome dataset CCLE Cell Line Gene Mutation Profiles
Set type: cell line
Association: gene-cell line associations by mutation of gene in cell line
Measurement: gene mutation by hybrid capture sequencing

Genes (67):
AKAP12 APC NR1H2 KLK7 BCR EIF4G1 PREX2 TP63 ADAM28 FBXW7 TNF TP53 CHIC2 NCAM1 KAT6B FN1 GRIA3 ACACA PAX3 FLI1 HIF1A AXIN2 VEGFC RECQL4 RABEP1
AR BCAR1 ARHGEF7 PLK4 STK31 CACNB2 BRD2 ILK PRKDC TMEM123 MECOM PRKCA CNTN6 CHD9 NEK3 AKAP9 DAB1 GUCY2C MAPK14 ADAM17 CREB3L2 JUN MMP1 MCM3AP-AS1 CEP43
TGFB2 EGFR TTN EDN1 FBN2 CDK11B MYB EIF4E PAPPA CLTCL1 MAML3 MSH6 ALPK2 MAP3K14 KRAS NDE1 RPS6KA5

Gene list: NCIH684
cell line derived from liver (Cancer Cell Line Encyclopedia)
